# adult abdomen

Organism: Drosophila melanogaster
Source: Alliance of Genome Resources curated wild-type expression

Abdomen of the adult.

Genes expressed here (143):
- Ir11a (Ionotropic receptor 11a): (adult stage, in situ reporter) PMID:30315166
- Gr68a (Gustatory receptor 68a): (adult stage, in situ reporter) PMID:18802468
- Ir7a (Ionotropic receptor 7a): (adult stage, in situ reporter) PMID:30315166
- CYLD (Cylindromatosis): (adult stage, RT-PCR) PMID:17553907
- Ir7c (Ionotropic receptor 7c): (adult stage, in situ reporter) PMID:30315166
- nrv1 (nervana 1): (adult stage, protein expression) PMID:9648860; (adult stage, western) PMID:7540667; 3 more
- mir-34 (mir-34 stem loop): (day 30 of adulthood, northern) PMID:22343898; (day 3 of adulthood, northern) PMID:22343898
- Ir56a (Ionotropic receptor 56a): (adult stage, in situ reporter) PMID:30315166
- Gr98c (Gustatory receptor 98c): (adult stage, RT-PCR) PMID:36691619
- CG7054 (uncharacterized protein): (adult stage, RT-PCR) PMID:19309003
- Cyt-c-d (Cytochrome c distal): (adult stage, northern) PMID:2987802
- eve (even skipped): (adult stage, in situ reporter) PMID:27936023
- Lis-1 (Lissencephaly-1): (adult stage, northern) PMID:10737922
- CG30394 (uncharacterized protein): (adult stage, northern) PMID:17443808
- stnA (stoned A): (adult stage, western) PMID:8844157
- mxt (mextli): (adult stage, western) PMID:23716590
- Gr93a (Gustatory receptor 93a): (adult stage, RT-PCR) PMID:36691619
- ort (ora transientless): (adult stage, RT-PCR) PMID:11753412
- mah (mahogany): (adult stage, northern) PMID:17443808
- Gr97a (Gustatory receptor 97a): (adult stage, RT-PCR) PMID:36691619
- norpA (no receptor potential A): (adult stage, western) PMID:8340420; (adult stage, northern) PMID:7540168
- Task7 (TWIK-related acid-sensitive K[+] channel 7): (adult stage, northern) PMID:17074048
- Gr98b (Gustatory receptor 98b): (adult stage, RT-PCR) PMID:36691619
- blot (bloated tubules): (adult stage, northern) PMID:17443808
- smid (smallminded): (adult stage, in situ reporter) PMID:8788252
- Gr58c (Gustatory receptor 58c): (adult stage, RT-PCR) PMID:36691619
- TyrR (Tyramine receptor): (adult stage, northern) PMID:16274665
- GC1 (Glutamate Carrier 1): (adult stage, RT-PCR) PMID:23850633
- tmod (tropomodulin): (adult stage, western) PMID:11739412
- Trhn (Tryptophan hydroxylase neuronal): (adult stage, in situ reporter) PMID:27936023
- CG3740 (uncharacterized protein): (adult stage, northern) PMID:24586779
- PIP4K (Phosphatidylinositol 5-phosphate 4-kinase): (adult stage, RT-PCR) PMID:25633995
- br (broad): (adult stage, northern) PMID:9647692
- ple (pale): (adult stage, northern) PMID:7929381; (adult stage, in situ reporter) PMID:27936023
- Vha14-1 (Vacuolar H[+] ATPase 14kD subunit 1): (adult stage, northern) PMID:8682310
- tim (timeless): (adult stage, in situ reporter) PMID:10842219
- Gr89a (Gustatory receptor 89a): (adult stage, RT-PCR) PMID:36691619
- ReepA (Receptor expression enhancing protein A): (adult stage, northern) PMID:25096240
- Gr98d (Gustatory receptor 98d): (adult stage, RT-PCR) PMID:36691619
- CG13796 (uncharacterized protein): (adult stage, northern) PMID:17443808
- sbm (sobremesa): (adult stage, northern) PMID:17443808
- CG13793 (uncharacterized protein): (adult stage, northern) PMID:17443808
- CG13743 (uncharacterized protein): (adult stage, northern) PMID:17443808
- CG12773 (uncharacterized protein): (adult stage, northern) PMID:17443808; (adult stage, RT-PCR) PMID:12864912
- Gr64b (Gustatory receptor 64b): (adult stage, RT-PCR) PMID:36691619
- Mlc1 (Myosin alkali light chain 1): (adult stage, western) PMID:3106119
- CG7255 (uncharacterized protein): (adult stage, northern) PMID:17443808
- Ir10a (Ionotropic receptor 10a): (adult stage, in situ reporter) PMID:30315166
- Psn (Presenilin): (adult stage, western) PMID:10662508
- lncRNA:CRG (CASK regulatory gene): (adult stage, RT-PCR) PMID:23074190
- Gr22e (Gustatory receptor 22e): (adult stage, RT-PCR) PMID:36691619
- CG1628 (uncharacterized protein): (adult stage, northern) PMID:17443808
- aru (arouser): (adult stage, western) PMID:21658589
- Cngl (Cyclic nucleotide-gated ion channel-like): (adult stage, RT-PCR) PMID:10886412
- Ncc69 (sodium chloride cotransporter 69): (adult stage, RT-PCR) PMID:12864912; (adult stage, northern) PMID:17443808
- Gr63a (Gustatory receptor 63a): (adult stage, RT-PCR) PMID:36691619
- CG10413 (uncharacterized protein): (adult stage, RT-PCR) PMID:12864912
- CG5535 (uncharacterized protein): (adult stage, northern) PMID:17443808
- per (period): (adult stage, in situ reporter) PMID:10842219
- CG31904 (uncharacterized protein): (adult stage, northern) PMID:17443808
- ppk (pickpocket): (adult stage, in situ reporter) PMID:19249273
- path (pathetic): (adult stage, northern) PMID:17443808
- slif (slimfast): (adult stage, northern) PMID:17443808
- GlcAT-P (Glucuronyltransferase P): (adult stage, RT-PCR) PMID:29499182
- Fer3HCH (Ferritin 3 heavy chain homologue): (adult stage, northern) PMID:16571656
- mthl10 (methuselah-like 10): (adult stage, RT-PCR) PMID:29229844
- Gr59b (Gustatory receptor 59b): (adult stage, RT-PCR) PMID:36691619
- Ctns (Cystinosin): (adult stage, northern) PMID:17443808
- gb (genderblind): (adult stage, northern) PMID:17443808
- bdg (bedraggled): (adult stage, northern) PMID:17443808
- ninaD (neither inactivation nor afterpotential D): (adult stage, RT-PCR) PMID:17344064
- stnB (stoned B): (adult stage, western) PMID:8844157
- sim (single-minded): (adult stage, RT-PCR) PMID:21945234
- Task6 (TWIK-related acid-sensitive K[+] channel 6): (adult stage, northern) PMID:17074048
- Saf-B (Scaffold attachment factor B): (adult stage, RT-PCR) PMID:20422039
- Mhc (Myosin heavy chain): (adult stage, northern) PMID:2431291
- Ntl (Neurotransmitter transporter-like): (adult stage, northern) PMID:17443808
- CG4991 (uncharacterized protein): (adult stage, northern) PMID:17443808
- CG13795 (uncharacterized protein): (adult stage, northern) PMID:17443808
- AANATL2 (Arylalkylamine N-acetyltransferase-like 2): (adult stage, RT-PCR) PMID:24444601
- mri (mrityu): (adult stage, RT-PCR) PMID:17486548
- NKCC (sodium potassium chloride cotransporter): (adult stage, RT-PCR) PMID:12864912; (adult stage, northern) PMID:17443808
- CG13384 (uncharacterized protein): (adult stage, northern) PMID:17443808
- CG1698 (uncharacterized protein): (adult stage, northern) PMID:17443808
- acs (arcus): (adult stage, northern) PMID:17443808
- Sur (Sulfonylurea receptor): (adult stage, RT-PCR) PMID:16882722
- Gga (Golgi-localized, gamma-adaptin ear containing, ARF binding protein): (adult stage, western) PMID:21923734
- CG10561 (uncharacterized protein): (adult stage, dot blot) PMID:2874495
- Gr93d (Gustatory receptor 93d): (adult stage, RT-PCR) PMID:36691619
- DAT (Dopamine transporter): (adult stage, northern) PMID:17443808; (adult stage, RT-PCR) PMID:11125028
- HisCl1 (Histamine-gated chloride channel subunit 1): (adult stage, RT-PCR) PMID:11753412
- kcc (kazachoc): (adult stage, northern) PMID:17443808; (adult stage, RT-PCR) PMID:12864912
- CG32079 (uncharacterized protein): (adult stage, northern) PMID:17443808
- sbr (small bristles): (adult stage, northern) PMID:20214956
- z (zeste): (pupal stage, northern) PMID:2853686
- blanks (blanks): (adult stage, RT-PCR) PMID:21912621
- Cyt-c-p (Cytochrome c proximal): (adult stage, northern) PMID:2987802
- CG8785 (uncharacterized protein): (adult stage, northern) PMID:17443808
- Paf-AHalpha (Platelet-activating factor acetylhydrolase alpha): (adult stage, northern) PMID:10737922
- CG1607 (uncharacterized protein): (adult stage, northern) PMID:17443808
- Pal1 (Peptidyl-alpha-hydroxyglycine-alpha-amidating lyase 1): (adult stage, western) PMID:15198673
- Gr64a (Gustatory receptor 64a): (adult stage, RT-PCR) PMID:36691619
- Kr (Kruppel): (adult stage, in situ reporter) PMID:10704882
- CG4476 (uncharacterized protein): (adult stage, northern) PMID:17443808
- N (Notch): (adult stage, western) PMID:11711879
- sktl (skittles): (adult stage, RT-PCR) PMID:25633995
- NAAT1 (Nutrient Amino Acid Transporter 1): (adult stage, northern) PMID:17443808
- Doa (Darkener of apricot): (adult stage, northern) PMID:7926721
- Gr36c (Gustatory receptor 36c): (adult stage, RT-PCR) PMID:36691619
- Gr22a (Gustatory receptor 22a): (adult stage, RT-PCR) PMID:36691619
- Gr2a (Gustatory receptor 2a): (adult stage, RT-PCR) PMID:36691619
- Nazo (nazo): (adult stage, northern) PMID:24586779
- CG7888 (uncharacterized protein): (adult stage, northern) PMID:17443808
- ru (roughoid): (adult stage, RT-PCR) PMID:20523889
- Ir76b (Ionotropic receptor 76b): (adult stage, in situ reporter) PMID:30315166
- CG10804 (uncharacterized protein): (adult stage, northern) PMID:17443808
- SerT (Serotonin transporter): (adult stage, northern) PMID:17443808
- geko (geko): (adult stage, RT-PCR) PMID:10992166
- Gr10a (Gustatory receptor 10a): (adult stage, RT-PCR) PMID:36691619
- mir-310 (mir-310 stem loop): (adult stage, in situ reporter) PMID:20615957
- glob1 (globin 1): (adult stage, western) PMID:12048208
- CG8850 (uncharacterized protein): (adult stage, northern) PMID:17443808
- Ubx (Ultrabithorax): (adult stage, in situ reporter) PMID:10226002
- Gat (GABA transporter): (adult stage, northern) PMID:17443808
- CG16700 (uncharacterized protein): (adult stage, northern) PMID:17443808
- lncRNA:SMRG (Scutellar Macrochaetes Regulatory Gene): (adult stage, RT-PCR) PMID:30526271
- Pebp1 (Phosphatidylethanolamine-binding protein 1): (adult stage, RT-PCR) PMID:19309003
- Gr66a (Gustatory receptor 66a): (adult stage, RT-PCR) PMID:36691619
- Gr64d (Gustatory receptor 64d): (adult stage, RT-PCR) PMID:36691619
- Gr59a (Gustatory receptor 59a): (adult stage, RT-PCR) PMID:36691619
- GlyT (Glycine transporter): (adult stage, northern) PMID:17443808
- Gr21a (Gustatory receptor 21a): (adult stage, RT-PCR) PMID:36691619
- Ggamma1 (G protein gamma subunit 1): (adult stage, RNA in situ) PMID:7958961
- egg (eggless): (adult stage, western) PMID:18493619; (adult stage, RT-PCR) PMID:18493619
- CG15279 (uncharacterized protein): (adult stage, northern) PMID:17443808
- polyph (polyphemus): (adult stage, northern) PMID:17443808
- Vha55 (Vacuolar H[+]-ATPase 55kD subunit): (adult stage, in situ reporter) PMID:8940044
- Gr64c (Gustatory receptor 64c): (adult stage, RT-PCR) PMID:36691619
- pain (painless): (adult stage, in situ reporter) PMID:22073144
- CG13794 (uncharacterized protein): (adult stage, northern) PMID:17443808
- nrv2 (nervana 2): (adult stage, nuclease protection assay) PMID:9648860; (adult stage, western) PMID:7540667
- Gr98a (Gustatory receptor 98a): (adult stage, RT-PCR) PMID:36691619
- dsx (doublesex): (adult stage, in situ reporter) PMID:24991959

Further genes annotated to more specific terms (85):
- 18w (18 wheeler)
- Abd-B (Abdominal B)
- Act79B (Actin 79B)
- Appl (beta amyloid protein precursor-like)
- ara (araucan)
- AstA (Allatostatin A)
- bi (bifid)
- btd (buttonhead)
- cad (caudal)
- caup (caupolican)
- CG10621 (uncharacterized protein)
- CG9377 (uncharacterized protein)
- ChAT (Choline acetyltransferase)
- Clk (Clock)
- Crz (Corazonin)
- CrzR (Corazonin receptor)
- cwo (clockwork orange)
- Cyp49a1 (Cytochrome P450 49a1)
- Cyt-b5 (Cytochrome b5)
- Desat1 (Desaturase 1)
- Dh44-R1 (Diuretic hormone 44 receptor 1)
- dimm (dimmed)
- Dll (Distal-less)
- e (ebony)
- EcR (Ecdysone receptor)
- egh (egghead)
- elav (embryonic lethal abnormal vision)
- en (engrailed)
- esg (escargot)
- eyg (eyegone)
- Fad2 (Fad2)
- FASN2 (Fatty acid synthase 2)
- FASN3 (Fatty acid synthase 3)
- Fhos (Formin homology 2 domain containing)
- fru (fruitless)
- fz2 (frizzled 2)
- GluRIIA (Glutamate receptor IIA)
- GluRIIE (Glutamate receptor IIE)
- Gmap (Golgi microtubule-associated protein)
- Gr28b (Gustatory receptor 28b)
- Gr32a (Gustatory receptor 32a)
- Gr8a (Gustatory receptor 8a)
- hh (hedgehog)
- Hnf4 (Hepatocyte nuclear factor 4)
- hry (hairy)
- Ilp7 (Insulin-like peptide 7)
- ine (inebriated)
- insc (inscuteable)
- Ir20a (Ionotropic receptor 20a)
- ITP (Ion transport peptide)
- js (jiangshi)
- L (Lobe)
- Lgr3 (Leucine-rich repeat-containing G protein-coupled receptor 3)
- Lk (Leucokinin)
- mbl (muscleblind)
- mthl1 (methuselah-like 1)
- NaCP60E (Na channel protein 60E)
- Oamb (Octopamine receptor in mushroom bodies)
- Oct-TyrR (Octopamine-Tyramine receptor)
- Octbeta1R (Octopamine beta1 receptor)
- Octbeta2R (Octopamine beta2 receptor)
- Parp1 (Poly-(ADP-ribose) polymerase 1)
- Pdf (Pigment-dispersing factor)
- PGRP-LB (Peptidoglycan recognition protein LB)
- pit (pitchoune)
- Poxn (Pox neuro)
- ptc (patched)
- Sh (Shaker)
- sli (slit)
- slp1 (sloppy paired 1)
- SREBP (Sterol regulatory element binding protein)
- sug (sugarbabe)
- t (tan)
- Tdc2 (Tyrosine decarboxylase 2)
- TkR86C (Tachykinin-like receptor at 86C)
- Toll-6 (Toll-6)
- Ugt36A1 (UDP-glycosyltransferase family 36 member A1)
- unc-4 (unc-4)
- vkg (viking)
- vvl (ventral veins lacking)
- waw (waclaw)
- wg (wingless)
- Wnt4 (Wnt oncogene analog 4)
- y (yellow)
- Zasp52 (Z band alternatively spliced PDZ-motif protein 52)

Identifier: FBbt:00003023
Parent terms: is a abdomen; is a adult tagma; part of adult postcephalic region
Child terms with annotated genes: adult abdominal segment (65); adult telson (18); adult abdominal fat mass (6); adult abdominal sensillum (5); adult external abdomen (24); terminalia (28); adult abdominal nerve (7); adult somatic muscle of abdomen (11); adult posterior abdominal ganglion neuron (3)
